primary autosomal recessive microcephaly 21
Saccharomyces cerevisiae S288C, Alliance of Genome Resources disease annotations

A primary autosomal recessive microcephaly that has material basis in homozygous mutation in the NCAPD2 gene on chromosome 12p13.

Identifier: DOID:0051032
Synonyms: MCPH21
Parent terms: is a autosomal recessive primary microcephaly
Evidence codes: IEA electronic annotation

Associated genes (1):
- YCS4 (condensin subunit YCS4): implicated via orthology, IEA based on NCAPD2 (Hsa)
